Hormone_x005f_x0002_responsive luminal (l-hr) cells, Gland
Mus musculus, singleCellBase

Papers: Integrated Single-Cell Transcriptomics and Chromatin Accessibility Analysis Reveals Regulators of Mammary Epithelial Cell Identity
Tissue: Gland

Markers, PMID 33086071 (1):
- Prlr (prolactin receptor)
